Organism: Homo sapiens
Source: LncTarD

Negatively regulated targets (1):
- miR-21-5p: Papillary thyroid carcinoma, cancer progression(+);cell invasion(+); PMID 29856242

Regulator (lncRNA or gene): BISPR (BST2 interferon stimulated positive regulator)
